HER2 gene amplification
Homo sapiens, DisGeNET, all sources

UMLS: C1512127
Class: Disease or Syndrome

Score 0.1 to 0.3 (15):
BRAF, EGFR, ERBB2, ESR1, KRAS, MET, PGR, PIK3CA, PIK3CB, PIK3CD, PIK3CG, PTEN, TOP2A, TP53, EIF3A

Score below 0.1, mostly text-mined (155):
ERBB3, FGF3, CCND1, INTS2, MYC, ALK, AR, BRCA1, CTAA1, LNPEP, SERPINB6, HACD1, CAP1, SORBS1, BRD4, CISH, MIB1, BRCA2, CTNNB1, CTSD, EGF, FGFR1, HRAS, MKI67, NEU1,
NEURL1, BCL2, CRK, MAPK14, FASN, FGFR2, GRB7, IGF1R, KDR, MDM2, NRAS, MAPK1, TYMS, YY1, AIMP2, NCOA3, GRAP2, BCL2L11, AHSA1, RNF19A, POLDIP2, CD274, ANIB1, PLIN2, AFP,
KLK3, CAV1, CCNE1, CD44, CDK1, CDH13, CDKN2A, CDX2, TIMM8A, EPHX1, ERBB4, EREG, FHIT, MTOR, GAST, GALNS, HGF, NRG1, HMGA1, HSP90AA1, IFI27, KIT, MCL1, MGMT, MME,
MMP7, MT-CO2, MYCN, NME1, NTRK1, SIX6, PDGFRA, PDPK1, MAPK3, MAP2K7, PSMD9, PTGS2, PTPRC, PXN, RAB1A, RAD51, RAF1, RARA, RARB, ROS1, RPE65, RPS6KB1, RRAS, SHC1, SMN1,
SMN2, SRM, TALDO1, TBX2, TFAP2A, TFF3, THRA, TIMP1, TRIO, UVRAG, VEGFA, EZR, ZNF217, SLC25A16, MLRL, ARID1A, TP63, BECN1, CPNE3, DIRAS3, EFTUD2, NR1D1, GAB2, TACC3, ZNRD2,
DCTN6, STARD10, ME3, STARD3, CKAP4, CHEK2, ZHX2, ERAL1, PABPC1, FOXP3, TMED7, ERRFI1, KRT20, ANO1, BRF2, PDXP, PAGR1, DSN1, PPARGC1B, OR2AG1, PABPC1P10, TICAM2, LIAT1, MIR17, MIR20A,
MUC5B, CD24, TMED7-TICAM2, PERCC1, H3P23
